Organism: Homo sapiens
Source: HGNC gene groups

Members (10):
MBL2, SFTPA2, MBL1P, COLEC10, SFTPA3P, MBL3P, COLEC11, SFTPD, COLEC12, SFTPA1

Gene group: Collectins (COLEC)
Collectins (collagen-containing C-type lectins) are a part of the innate immune system. They form a family of collagenous Ca 2+ -dependent defense lectins, which are found in animals. Collectins are soluble pattern recognition receptors (PRRs). Their function is to bind to oligosaccharide structure or lipids which are on the surface of microorganisms. Like other PRRs they bind pathogen-associated molecular patterns (PAMPs) and also danger-associated molecular patterns (DAMPs) of oligosaccharide origin. Binding of collectins to microorganisms may trigger elimination of microorganisms by aggregation, complement activation, opsonization, activation of phagocytosis or inhibition of microbial growth. Other functions of collectins are modulation of inflammatory, allergic responses, adaptive immune system and clearance of apoptotic cells. References: PMID:22570530, PMID:17450595, PMID:10508765.
Identifier: HGNC group 491
